Organism: Homo sapiens
Source: Enrichr library Rummagene transcription factors
Set type: gene sets mined from supplementary tables of open-access papers
Resource: https://rummagene.com/

Genes (16):
- FAM13B (family with sequence similarity 13 member B)
- NKTR (natural killer cell triggering receptor)
- TENT2 (terminal nucleotidyltransferase 2)
- ZNF445 (zinc finger protein 445)
- SENP7 (SUMO specific peptidase 7)
- ZZEF1 (zinc finger ZZ-type and EF-hand domain containing 1)
- NR2C2 (nuclear receptor subfamily 2 group C member 2)
- KANSL1 (KAT8 regulatory NSL complex subunit 1)
- EZH1 (enhancer of zeste 1 polycomb repressive complex 2 subunit)
- TTBK2 (tau tubulin kinase 2)
- CREBRF (CREB3 regulatory factor)
- KMT2A (lysine methyltransferase 2A)
- CARF (calcium responsive transcription factor)
- GIT2 (GIT ArfGAP 2)
- TSSK4 (testis specific serine kinase 4)
- PIKFYVE (phosphoinositide kinase, FYVE-type zinc finger containing)

Gene set: PMC9513395-fonc-12-925537.nxml--STAT5B STAT5B
Study: PMC9513395
